FAR/SIP/STRIPAK complex
Xenopus tropicalis, Gene Ontology annotations

A conserved protein phosphatase type 2A complex which contains a protein phosphatase type 2A, a protein phosphatase regulatory subunit, a striatin, an FHA domain protein and other subunits (at least six proteins). In fission yeast this complex negatively regulate the septation initiation network at the spindle pole body.

Identifier: GO:0090443
Synonyms: SIN inhibitory phosphatase (SIP) complex; SIN inhibitory phosphatase complex; SIP complex; striatin interacting phosphatase and kinase complex
Parent terms: is a protein-containing complex
Aspect: cellular component
Evidence codes: IBA biological aspect of ancestor; ISS sequence or structural similarity

Genes annotated directly (1):
- sike1 (suppressor of IKBKE 1): part of, ISS

Genes annotated directly: part of, IBA (5):
- strn (striatin)
- pdcd10 (programmed cell death 10)
- strip2 (striatin interacting protein 2)
- strip1 (striatin interacting protein 1)
- strn3 (striatin 3)
